# Hypoaldosteronism

Organism: Rattus norvegicus
Source: Rat Genome Database disease ontology annotations
Evidence codes: IEP expression pattern; ISO sequence orthology

A congenital or acquired condition of insufficient production of ALDOSTERONE by the ADRENAL CORTEX leading to diminished aldosterone-mediated synthesis of Na(+)-K(+)-EXCHANGING ATPASE in renal tubular cells. Clinical symptoms include HYPERKALEMIA, sodium-wasting, HYPOTENSION, and sometimes metabolic ACIDOSIS.

Genes annotated directly (3):
- Rhcg (Rh family, C glycoprotein): treatment, IEP PMID:21415155
- Cyp11b2 (cytochrome P450, family 11, subfamily b, polypeptide 2): ISO PMID:1594605
- Cyp11b3 (cytochrome P450, family 11, subfamily b, polypeptide 3): ISO from CTD PMID:11238478

Further genes annotated to more specific terms (1):
- Elac2 (elaC ribonuclease Z 2)

Identifier: DOID:9005658
Synonyms: Hyporeninemic Hypoaldosteronism; Type IV Renal Tubular Acidosis
Parent terms: is a Adrenal Insufficiency
Child terms with annotated genes: corticosterone methyloxidase deficiency 1 (2); CORTICOSTERONE METHYLOXIDASE TYPE II DEFICIENCY (1)
